Organism: Homo sapiens
Source: ChEA3 tissue library, upper GI
Content: genes co-expressed with the factor in samples of this tissue

Co-expressed genes (300):
SERPINB5, PKP1, ZDHHC5, ESRP1, IQGAP1, SAMD9, PTPN13, GARS1, JUP, KRT5, TJP1, CRYBG1, CNOT1, RP11-651P23.4, UBQLN1, BNC1, KCNJ5-AS1, S100A14, SPTLC1, DSC3, BIVM-ERCC5, GRID2IP, ESPL1, TP63, PDS5A,
KLRG2, STT3B, PMCH, PLS3, SACK1H, DSG3, PTBP3, XPOT, JAG1, RP3-468K18.6, EEF1A1P10, MAPK6, GLUD1, ABCE1, CHTF8, MINK1, CD109, CAPRIN1, RP11-598P20.3, IRX4, NUDT4B, NUDT4P2, NIBAN2, RP11-61N20.3, ATP1A1,
PABPC1, PRMT5, COL17A1, ZBED2, RP11-62J1.3, LAD1, PADI3, ADGRF4, NUP188, SACK1B, VAV3, GALNT14, TTLL12, CANX, SLC38A2, AC005336.4, CAPN1, PRPS1P2, CKMT1A, TKT, YWHAZ, ATP2A2, HIRA, SLC7A1, BMAL2,
NIPAL1, SLK, FHIP1A, TPT1P4, TRIM29, ANXA8, DSG1, ANXA2P2, CLCA2, CCDC71, GBP6, UBR5, AQP3, CS, GOT2P2, SPTBN2, GDI2, SFN, RP11-460G11.2, CD44, RP11-178L8.4, SERBP1, KLK10, RP11-73M18.2, GPC1,
YWHAG, WNT3A, GPR75, ITGA6, IARS1, SLC25A43, CTNND1, SUMF2, MTSS2, FGFBP1, TBC1D2, NECTIN1, IRF5, FOXN1, KLK8, RAB10, MPZL2, RP11-392O18.2, ATP11B, HMGCR, RPSAP44, GJA3, LRPPRC, RHOD, RFWD3,
RP11-262H14.5, EIF4G1, SEC24C, RP11-342F17.1, PKP3, ME1, NUP210, KRT79, DSC2, MTMR8, MICALL1, DLST, GOT2, ANXA11, TENT4A, TVP23C-CDRT4, AHCY, A2ML1, GRHL2, ARHGEF4, PSAT1, CSE1L, CELSR2, ACTR2, CAV2,
IL36R, DHCR24, HOXC10, SLC44A2, PKDREJ, AC000089.3, RP11-304F15.5, UHMK1, SLC7A5, POLR1B, SERPINB13, EIF4G2, FZD6, RP11-227H15.7, SCD, RANGAP1, RP1-161C16.1, DIAPH1, RNF169, S100A2, PAICS, TNS4, TBL1Y, SLC3A2, RP11-536L3.4,
TPD52L1, CAST, DDR1, EMX1, MYO1E, PPL, MYOF, RP3-525L6.2, DHX9, HNRNPUL1, PDIA3, RP11-63K6.4, TJP2, AEN, GAPDHP61, DSP, PRDX3P1, CH17-12M21.1, APH1A, GJB6, DUOXA1, MARS1, CTD-3141N22.1, AC092638.1, MOCOS,
FOXM1, PGD, FAT2, HNRNPK, RP11-692M12.5, HDLBP, IARS2, STIP1, SLC7A8, NSUN2, CYP51A1, CDH3, PDF, N4BP1, GTF2IP4, GJB3, MCL1, THEM5, AC092641.2, SCEL, RPS26P6, EEF1GP7, EIF4H, PKM, OAS3,
HSPE1-MOB4, ANAPC2, CLIP4, FAM135A, POLR2A, FERMT1, IFFO2, RP11-181C21.4, YWHAZP4, DDX21, RCC2, RP11-280O24.3, AC011290.5, SDC1, MROH6, ADH7, MREG, EYA2, BZW1P2, FTH1P16, PAX7, LDHA, RP11-530N7.2, ETF1, CDV3,
FAM3C2P, STRN, DUOX1, RP11-146E13.5, MXD1, AIF1L, ULBP3, NAA50, DSG4, RP11-989E6.13, AMD1, RP11-343C2.11, GSR, ITPRID2, RALB, ACTR3, KRT74, HECTD1, TSSK6, EGFR, TEX19, LRATD2, TPD52L2, TGM1, FAM53A,
ARHGEF5, FASN, YWHAZP2, SHMT2, OPA1, KCTD5, VAX2, USP5, CCT7, LSM14B, SERPINB1, UGT1A3, TWF1, EEF1A1P16, EPHA2, ANXA2P1, PATJ, PGAM1, ARFGEF2, RP11-317B17.3, TDRD7, POM121, B4GALT5, SRXN1, ACSL3

Transcription factor: ZNF770 (zinc finger protein 770)
